Gene list: LUNG CANCER CELL
Species: Homo sapiens
Database: Enrichr library TISSUES Curated 2025
Set type: genes or proteins expressed in a tissue or cell type
Resource: https://tissues.jensenlab.org/Search

Genes (116):
AKIRIN2, ANKFY1, APEX2, ATAD3A, ATP5F1A, ATP6V1F, AVPR1B, AVPR2, BORCS8, C2CD5, CACNA1A, CACNA1D, CCDC167, CCT5, CCT6A, CD99, CEACAM6, CRELD2, CRMP1, CTC1, CXCL8, CYBC1, DCLRE1C, DCUN1D1, EIF2S3,
EIF3J, EIF3M, EMC8, EPCAM, EXOSC2, FBXL15, FERMT2, FGFBP1, FGFBP2, FUBP3, FXYD3, FZR1, G3BP2, GADD45B, GET4, GRSF1, HAUS3, HDHD2, HDX, HILPDA, HNRNPK, HRAS, IL15, ITPA, JUP,
KIF20B, KLHL21, KRT6A, KRT6B, KRT6C, LGALS8, LIMK1, LRP1B, MAP1LC3B, MS4A3, MVP, MYD88, NAALAD2, NLRP3, NMNAT2, NRAS, NUP98, PCSK7, PGBD5, PKM, PLAUR, POLR1A, PSMC5, RARG, RBBP5,
RBBP6, RBX1, RCAN2, RIOK1, RNF135, RPL19, RPL32, RPL36, RPL36AL, RTCB, RTN1, RTN2, SAT2, SCRIB, SKIC3, SLC35B2, SLC3A2, SLK, SMOX, SNAPIN, SPAM1, SSRP1, STC1, STK38L, SUPT16H,
TMEM222, TMPO, TNFRSF11B, TP53, TP53I3, TPD52, TRPM6, TRPT1, TWF2, UBE2C, XPA, YTHDF2, YTHDF3, ZG16B, ZNF547, ZNF695
